negative regulation of nuclear-transcribed mRNA catabolic process, nonsense-mediated decay
Bos taurus, Gene Ontology annotations

Any process that stops, prevents or reduces the frequency, rate or extent of nuclear-transcribed mRNA catabolic process, nonsense-mediated decay.

Identifier: GO:2000623
Synonyms: negative regulation of mRNA breakdown, nonsense-mediated decay; negative regulation of mRNA catabolic process, nonsense-mediated; negative regulation of mRNA catabolism, nonsense-mediated; negative regulation of mRNA degradation, nonsense-mediated decay; negative regulation of nonsense-mediated mRNA decay; negative regulation of nuclear mRNA catabolic process, nonsense-mediated decay
Parent terms: is a negative regulation of mRNA catabolic process; is a regulation of nuclear-transcribed mRNA catabolic process, nonsense-mediated decay
Regulates: negatively regulates nuclear-transcribed mRNA catabolic process, nonsense-mediated decay
Aspect: biological process
Evidence codes: IEA electronic annotation; ISS sequence or structural similarity

Genes annotated directly (3):
- HNRNPAB (heterogeneous nuclear ribonucleoprotein A/B): involved in, IEA
- DHX34 (DExH-box helicase 34): involved in, IEA
- PABPC1 (poly(A) binding protein cytoplasmic 1): involved in, ISS; IEA
